Clethrionomys rutilus: curated Gene Ontology annotations
Source: UniProt-GOA
Evidence codes: ISS sequence or structural similarity

mitochondrial inner membrane (cellular component, GO:0005743)
- MT-CYB (Cytochrome b): located in, ISS
